Organism: Mus musculus
Source: Enrichr library MGI Mammalian Phenotype 2017
Set type: genes associated with a phenotype

Genes (28):
Apod, Apoe, Bace1, Cadps2, Carf, Cpeb3, Cplx2, Ctnnb1, Eif2ak4, Gabra1, Gabrg2, Gria4, Gsk3b, Hdac6, Hfe, Hprt1, Kcnh3, Kcnj11, Ksr1, Lepr, Lrp8, Mbnl2, Otc, Shank1, Shank3,
Slc6a8, Sp4, Srr

Gene set: MP:0008414 abnormal spatial reference memory
